Organism: Canis lupus familiaris
Source: Gene Ontology annotations
Aspect: biological process
Evidence codes: IEA electronic annotation

Genes annotated directly (2):
- SULF1 (sulfatase 1): involved in, IEA
- SULF2 (sulfatase 2): involved in, IEA

Further genes annotated to more specific terms (28):
- ACCS (1-aminocyclopropane-1-carboxylate synthase homolog (inactive))
- B3GALT6 (beta-1,3-galactosyltransferase 6)
- EXT1 (exostosin glycosyltransferase 1)
- EXTL1 (exostosin like glycosyltransferase 1)
- EXTL3 (exostosin like glycosyltransferase 3)
- GLCE (glucuronic acid epimerase)
- GNS (glucosamine (N-acetyl)-6-sulfatase)
- GPC1 (glypican 1)
- GUSB (glucuronidase beta)
- HGSNAT (heparan-alpha-glucosaminide N-acetyltransferase)
- HPSE (heparanase)
- HS2ST1
- HS3ST1 (heparan sulfate-glucosamine 3-sulfotransferase 1)
- HS3ST2 (heparan sulfate-glucosamine 3-sulfotransferase 2)
- HS3ST3A1 (heparan sulfate-glucosamine 3-sulfotransferase 3A1)
- HS3ST5 (heparan sulfate-glucosamine 3-sulfotransferase 5)
- HS3ST6 (heparan sulfate-glucosamine 3-sulfotransferase 6)
- HS6ST1
- IDUA (alpha-L-iduronidase)
- LOC489516
- NAGLU (N-acetyl-alpha-glucosaminidase)
- NDST1 (N-deacetylase and N-sulfotransferase 1)
- NDST2 (N-deacetylase and N-sulfotransferase 2)
- NDST3 (N-deacetylase and N-sulfotransferase 3)
- NDST4 (N-deacetylase and N-sulfotransferase 4)
- SGSH (N-sulfoglucosamine sulfohydrolase)
- XYLT1 (xylosyltransferase 1)
- XYLT2 (xylosyltransferase 2)

GO term: heparan sulfate proteoglycan metabolic process
The chemical reactions and pathways involving heparan sulfate proteoglycans, which consist of a core protein linked to a heparan sulfate glycosaminoglycan. The heparan sulfate chain is composed of the repeating disaccharide unit beta-(1,4)-N-acetyl-D-glucosamine-alpha-(1,4)-hexuronic acid, the former being either sulfated or deacetylated on its amino group as well as sulfated on one of its hydroxyl groups, and the latter being a mixture of sulfated and nonsulfated D-glucuronic and L-iduronic acids.
Identifier: GO:0030201
Synonyms: heparan sulfate proteoglycan metabolism; heparan sulphate proteoglycan metabolic process; heparan sulphate proteoglycan metabolism
Parent terms: is a proteoglycan metabolic process
Child terms with annotated genes: heparan sulfate proteoglycan biosynthetic process (20); heparan sulfate proteoglycan catabolic process (8)
